microRNA set: chaperone-mediated protein complex assembly
Species: Homo sapiens
Database: miEAA, miRPathDB GO Biological process mature

microRNAs (1):
hsa-miR-186-5p
